# actin filament binding

Organism: Mus musculus
Source: Gene Ontology annotations
Aspect: molecular function
Evidence codes: IBA biological aspect of ancestor; IDA direct assay; IEA electronic annotation; IMP mutant phenotype; IPI physical interaction; ISA sequence alignment; ISO sequence orthology; ISS sequence or structural similarity; TAS traceable author statement

Binding to an actin filament, also known as F-actin, a helical filamentous polymer of globular G-actin subunits.

Genes annotated directly (89):
- Fermt2 (fermitin family member 2): enables, IDA (occurs in fibroblast) PMID:16876785; IDA (occurs in keratinocyte) PMID:16876785
- Ajuba (ajuba LIM protein): enables, IDA PMID:12417594
- Ermn (ermin, ERM-like protein): enables, IDA PMID:16421295; IEA; IBA
- Arhgap27 (Rho GTPase activating protein 27): enables, IDA PMID:17606992
- Arpc5 (actin related protein 2/3 complex, subunit 5): contributes to, IEA; ISO
- Actn1 (actinin, alpha 1): enables, IDA PMID:11223950; IDA PMID:15465019; IBA; IEA; 1 more
- Myo9b (myosin IXb): enables, ISO; IBA
- Shroom1 (shroom family member 1): enables, IDA PMID:16684770; IEA; IBA
- Fermt1 (fermitin family member 1): enables, IDA (occurs in fibroblast) PMID:16876785; IDA (occurs in keratinocyte) PMID:16876785
- Trpv4 (transient receptor potential cation channel, subfamily V, member 4): enables, ISO; IEA
- Eps8l1 (EPS8 signaling adaptor L1): enables, ISA PMID:14565974
- Eef2 (eukaryotic translation elongation factor 2): enables, ISO; IEA
- Mtss1 (MTSS I-BAR domain containing 1): enables, IDA PMID:21406566
- Myh3 (myosin, heavy polypeptide 3, skeletal muscle, embryonic): enables, IEA; IBA; ISO
- Myh14 (myosin, heavy polypeptide 14): contributes to, IEA; ISO | enables, IDA PMID:14594953; IDA PMID:15845534; IEA; IBA
- Coro1a (coronin, actin binding protein 1A): enables, IDA PMID:18836449; IBA; IEA; ISO
- Cd2ap (CD2-associated protein): enables, IDA (occurs in actin filament) PMID:17606992
- Arpc4 (actin related protein 2/3 complex, subunit 4): contributes to, IEA; ISO | enables, IBA
- Lasp1 (LIM and SH3 protein 1): enables, IDA PMID:15465019; IBA
- Cfl2 (cofilin 2, muscle): enables, IDA PMID:11809832; IBA; IEA
- Fmnl1 (formin-like 1): enables, IDA PMID:21148482; IBA
- Cacnb2 (calcium channel, voltage-dependent, beta 2 subunit): enables, IDA PMID:25533460; ISO; IEA
- Wdr1 (WD repeat domain 1): enables, ISS; IBA; IEA; ISO PMID:20631256
- Ctnna1 (catenin alpha 1): enables, IDA PMID:11795944; IEA; IBA
- Dstn (destrin): enables, IDA PMID:11809832; ISS; IBA; IEA; 1 more
- Cfl1 (cofilin 1, non-muscle): enables, IDA PMID:11809832; ISS; IBA; ISO; 1 more
- Map1s (microtubule-associated protein 1S): enables, IDA PMID:16297881; IEA; ISO
- Svil (supervillin): enables, IDA PMID:12711699; IEA; IBA; ISO
- Sptbn4 (spectrin beta, non-erythrocytic 4): enables, IBA; IEA
- Myo3a (myosin IIIA): enables, IDA PMID:22264607
- Avil (advillin): enables, IEA; ISS; IBA; ISO
- Espnl (espin-like): enables, IDA PMID:26926603; IBA
- Bloc1s6 (biogenesis of lysosomal organelles complex-1, subunit 6, pallidin): enables, IDA (occurs in podocyte) PMID:19116644; ISS; IEA; ISO
- Actn4 (actinin alpha 4): enables, IDA PMID:15465019; IDA PMID:18332111; IBA; IEA; 1 more
- Dbnl (drebrin-like): enables, IDA PMID:10637315; IBA
- Abitram (actin binding transcription modulator): enables, IDA PMID:24782708; IBA
- Lcp1 (lymphocyte cytosolic protein 1): enables, IDA PMID:14756805; IEA; IBA; ISO
- Pknox2 (Pbx/knotted 1 homeobox 2): enables, IDA PMID:15339927
- Panx1 (pannexin 1): enables, IDA PMID:20086016
- Gas7 (growth arrest specific 7): enables, IDA PMID:11795944
- Myo1a (myosin IA): enables, IDA PMID:20089841
- Abl1 (Abl proto-oncogene 1, non-receptor tyrosine kinase): enables, IDA PMID:11864995
- Ctnna2 (catenin alpha 2): enables, IEA; ISS; IBA; ISO
- Myo10 (myosin X): enables, ISO; ISS; IBA
- Cyfip1 (cytoplasmic FMR1 interacting protein 1): enables, ISS
- Arpc2 (actin related protein 2/3 complex, subunit 2): contributes to, IEA; ISO | enables, IBA
- Tmem201 (transmembrane protein 201): enables, IDA PMID:22349700; IBA
- Marcks (myristoylated alanine rich protein kinase C substrate): enables, IPI with UniProtKB:P68135 PMID:15640140; IBA
- Hip1r (huntingtin interacting protein 1 related): enables, IDA PMID:11564758; IDA PMID:18790740; IBA; IEA; 1 more
- Tpm2 (tropomyosin 2, beta): enables, ISS; IBA; ISO; IEA
- Slc6a4 (solute carrier family 6 (neurotransmitter transporter, serotonin), member 4): enables, ISS; ISO; IEA
- Sptb (spectrin beta, erythrocytic): enables, IDA PMID:20585040; IBA; IEA; ISO
- Micall2 (MICAL-like 2): enables, IDA PMID:18332111; IDA PMID:23890175; IBA
- Triobp (TRIO and F-actin binding protein): enables, IDA (occurs in auditory hair cell) PMID:20510926; ISO; IBA; IEA
- Eps8l2 (EPS8-like 2): enables, ISO PMID:14565974
- Cdk5r1 (cyclin dependent kinase 5, regulatory subunit 1): enables, IPI with Actb PMID:19118186
- Kbtbd13 (kelch repeat and BTB (POZ) domain containing 13): enables, IDA PMID:31671076
- Plec (plectin): enables, IDA PMID:9808630
- Actr3 (ARP3 actin-related protein 3): contributes to, IBA; IEA; ISO
- Actn3 (actinin alpha 3): enables, IDA PMID:15465019; TAS PMID:8618961; IBA; IEA
- Sptbn5 (spectrin beta, non-erythrocytic 5): enables, IDA PMID:18796539; IBA
- Actn2 (actinin alpha 2): enables, IDA PMID:15465019; TAS PMID:8618961; IBA; IEA
- Tnnc1 (troponin C, cardiac/slow skeletal): enables, IDA (part of cardiac muscle cell contraction) PMID:8785301
- Amotl2 (angiomotin-like 2): enables, IMP PMID:24806444
- Fscn1 (fascin actin-bundling protein 1): enables, IDA PMID:11925108; IMP PMID:17671164; IEA; IBA; 2 more
- Myo1b (myosin IB): enables, ISO; IEA
- Arpc3 (actin related protein 2/3 complex, subunit 3): contributes to, IBA; IEA; ISO
- Tpm4 (tropomyosin 4): enables, IDA (occurs in osteoclast) PMID:16765662; ISS; IBA; ISO
- Flna (filamin, alpha): enables, IEA; ISS; ISO
- Myh10 (myosin, heavy polypeptide 10, non-muscle): contributes to, ISO | enables, IEA; ISO; IBA
- Capzb (capping actin protein of muscle Z-line subunit beta): contributes to, IDA PMID:17656356
- Tpm3 (tropomyosin 3, gamma): enables, IDA (occurs in osteoclast) PMID:16765662; IBA
- Aif1 (allograft inflammatory factor 1): enables, IMP PMID:11500035; ISS; IBA; IEA; 1 more
- Shroom2 (shroom family member 2): enables, IDA PMID:16684770; IDA PMID:17666436; IEA; IBA
- Vil1 (villin 1): enables, IEA; ISS; IBA; ISO
- Myh9 (myosin, heavy polypeptide 9, non-muscle): contributes to, ISO | enables, IDA PMID:28114272; IEA; ISO; ISS; 1 more
- Arpc1b (actin related protein 2/3 complex, subunit 1B): contributes to, ISO
- Tpm1 (tropomyosin 1, alpha): enables, IDA (occurs in osteoclast) PMID:16765662; ISS; IBA; ISO
- Abi3 (ABI family member 3): enables, ISS
- Syne1 (spectrin repeat containing, nuclear envelope 1): enables, IMP PMID:22518138
- Myo6 (myosin VI): enables, IEA; ISO; ISO PMID:15657400
- Aif1l (allograft inflammatory factor 1-like): enables, ISS; IBA; IEA; ISO
- Ppp1r9b (protein phosphatase 1, regulatory subunit 9B): enables, IBA; ISO; IEA
- Fscn3 (fascin actin-bundling protein 3): enables, IEA; ISS; IBA
- Capza1 (capping actin protein of muscle Z-line subunit alpha 1): contributes to, IDA PMID:17656356
- Lima1 (LIM domain and actin binding 1): enables, IMP PMID:17875928; ISS; IBA; IEA; 1 more
- Actr2 (actin related protein 2): contributes to, IBA; IEA; ISO
- Shroom4 (shroom family member 4): enables, IDA PMID:17009331; IEA; IBA
- Fscn2 (fascin actin-bundling protein 2): enables, IEA; ISS; IBA

Genes annotated directly: enables, IEA; IBA (21):
Pls1, Shroom3, Pls3, Myh6, Scin, Myh4, Gsn, Myh2, Vill, Myh1, Myh15, Myh8, Myh13, Nrap, Flii, Myh7b, Myh11, Myh7, Capg, Vinac1, Ctnna3

Genes annotated directly: enables, IEA; ISO (5):
Egfr, Gjb6, Myo7a, Nebl, Tnni3

Genes annotated directly: enables, IBA (42):
- Ablim1 (actin-binding LIM protein 1)
- Ablim2 (actin-binding LIM protein 2)
- Ablim3 (actin binding LIM protein family, member 3)
- Add3 (adducin 3)
- Capza2 (capping actin protein of muscle Z-line subunit alpha 2)
- Capza3 (capping actin protein of muscle Z-line subunit alpha 3)
- Clmn (calmin)
- Cnn1 (calponin 1)
- Cnn2 (calponin 2)
- Cnn3 (calponin 3, acidic)
- Coro2a (coronin, actin binding protein 2A)
- Coro2b (coronin, actin binding protein, 2B)
- Coro6 (coronin 6)
- Coro7 (coronin 7)
- Cotl1 (coactosin like F-actin binding protein 1)
- Dmtn (dematin actin binding protein)
- Ehbp1 (EH domain binding protein 1)
- Ehbp1l1 (EH domain binding protein 1-like 1)
- Fhod1 (formin homology 2 domain containing 1)
- Fhod3 (formin homology 2 domain containing 3)
- Fmnl2 (formin-like 2)
- Fmnl3 (formin-like 3)
- Gas2 (growth arrest specific 2)
- Gas2l1 (growth arrest-specific 2 like 1)
- Gas2l3 (growth arrest-specific 2 like 3)
- Hcls1 (hematopoietic cell specific Lyn substrate 1)
- Iqgap1 (IQ motif containing GTPase activating protein 1)
- Iqgap3 (IQ motif containing GTPase activating protein 3)
- Limd2 (LIM domain containing 2)
- Marcksl1 (MARCKS-like 1)
- Micall1 (microtubule associated monooxygenase, calponin and LIM domain containing -like 1)
- Mprip (myosin phosphatase Rho interacting protein)
- Myo18b (myosin XVIIIb)
- Myo9a (myosin IXa)
- Samd14 (sterile alpha motif domain containing 14)
- Spta1 (spectrin alpha, erythrocytic 1)
- Sptan1 (spectrin alpha, non-erythrocytic 1)
- Sptbn1 (spectrin beta, non-erythrocytic 1)
- Tagln2 (transgelin 2)
- Tagln3 (transgelin 3)
- Twf1 (twinfilin actin binding protein 1)
- Twf2 (twinfilin actin binding protein 2)

Genes annotated directly: enables, ISO (19):
- Abi3bp (ABI family member 3 binding protein)
- Adss1 (adenylosuccinate synthase 1)
- Afdn (afadin, adherens junction formation factor)
- Anxa8 (annexin A8)
- Bin1 (bridging integrator 1)
- Clasp2 (CLIP associating protein 2)
- Efhd2 (EF hand domain containing 2)
- Fgd4 (FYVE, RhoGEF and PH domain containing 4)
- Klhl17 (kelch-like 17)
- Myl4 (myosin, light polypeptide 4)
- Myo1c (myosin IC)
- Nexn (nexilin)
- Phpt1 (phosphohistidine phosphatase 1)
- Ppp1r9a (protein phosphatase 1, regulatory subunit 9A)
- Sipa1l1 (signal-induced proliferation-associated 1 like 1)
- Ttn (titin)
- Utrn (utrophin)
- Vps16 (VSP16 CORVET/HOPS core subunit)
- Xirp1 (xin actin-binding repeat containing 1)

Genes annotated directly: enables, ISS; IEA; ISO (6):
- Antxr1 (anthrax toxin receptor 1)
- Camsap3 (calmodulin regulated spectrin-associated protein family, member 3)
- Ezr (ezrin)
- Luzp1 (leucine zipper protein 1)
- Misp (mitotic spindle positioning)
- Myo1e (myosin IE)

Genes annotated directly: enables, ISS; ISO (4):
- Macf1 (microtubule-actin crosslinking factor 1)
- Myo1d (myosin ID)
- Pick1 (protein interacting with C kinase 1)
- Shtn1 (shootin 1)

Genes annotated directly: enables, ISS; IBA; ISO (6):
- Espn (espin)
- Gas2l2 (growth arrest-specific 2 like 2)
- Kptn (kaptin)
- Myo16 (myosin XVI)
- Syne3 (spectrin repeat containing, nuclear envelope family member 3)
- Tulp1 (TUB like protein 1)

Genes annotated directly: enables, IBA; IEA; ISO (8):
- Add2 (adducin 2)
- Coro1b (coronin, actin binding protein 1B)
- Coro1c (coronin, actin binding protein 1C)
- Hip1 (huntingtin interacting protein 1)
- Iqgap2 (IQ motif containing GTPase activating protein 2)
- Pof1b (premature ovarian failure 1B)
- Rcsd1 (RCSD domain containing 1)
- Xirp2 (xin actin-binding repeat containing 2)

Genes annotated directly: enables, IEA (8):
Ctnnal1, Tln1, Flnc, Flnb, Tln2, Neb, Sptbn2, Vcl

Genes annotated directly: enables, IBA; ISO (5):
- Add1 (adducin 1)
- Cttn (cortactin)
- Dbn1 (drebrin 1)
- Itprid2 (ITPR interacting domain containing 2)
- Myo18a (myosin XVIIIA)

Shown not to apply (1):
- Lrpprc (leucine-rich PPR-motif containing): enables, ISS

Identifier: GO:0051015
Synonyms: F-actin binding
Parent terms: is a actin binding; is a protein-containing complex binding
